ubiquitin protein ligase binding (GO:0031625)
Drosophila melanogaster, FlyEnrichr library GO Molecular Function 2018

Set type: genes annotated to a Gene Ontology molecular function

Genes (43):
- CG10283 (uncharacterized protein)
- CG10862 (uncharacterized protein)
- Cul6 (Cullin 6)
- E(spl)m6-BFM (Enhancer of split m6, Bearded family member)
- rpr (reaper)
- CG10254 (uncharacterized protein)
- Ubc84D (Ubiquitin conjugating enzyme 84D)
- pnut (peanut)
- rdx (roadkill)
- morgue (modifier of rpr and grim, ubiquitously expressed)
- hid (head involution defective)
- pyd (polychaetoid)
- Diap2 (Death-associated inhibitor of apoptosis 2)
- Tom (Twin of m4)
- Cul5 (Cullin 5)
- Septin1 (Septin 1)
- p53 (p53)
- Cul2 (Cullin 2)
- CG11275 (uncharacterized protein)
- Ubc10 (Ubiquitin conjugating enzyme 10)
- Nedd8 (Nedd8 ubiquitin like modifier)
- eff (effete)
- CG17030 (uncharacterized protein)
- CG2126 (uncharacterized protein)
- E(spl)m4-BFM (Enhancer of split m4, Bearded family member)
- CG11700 (uncharacterized protein)
- Diap1 (Death-associated inhibitor of apoptosis 1)
- CG30496 (uncharacterized protein)
- E(spl)malpha-BFM (Enhancer of split malpha, Bearded family member)
- RpL40 (Ribosomal protein L40)
- Ubi-p5E (Ubiquitin-5E)
- RpS27A (Ribosomal protein S27A)
- ben (bendless)
- Tak1 (TGF-beta activated kinase 1)
- Ubi-p63E (Ubiquitin-63E)
- Npl4 (Nuclear protein localization 4)
- Cul3 (Cullin 3)
- Ubc4 (Ubiquitin conjugating enzyme 4)
- Cul1 (Cullin 1)
- msl-1 (male-specific lethal 1)
- Cul4 (Cullin 4)
- Ocho (ocho)
- CG15120 (uncharacterized protein)
